microRNA set: GO0003676 nucleic acid binding
Species: Rattus norvegicus
Database: miEAA, miRWalk GO mature

microRNAs (1):
rno-miR-183-5p
